microRNA set: GO0000904 cell morphogenesis involved in differentiation
Species: Homo sapiens
Database: miEAA, miRWalk GO mature

microRNAs (8):
- hsa-miR-10a-5p
- hsa-miR-29a-3p
- hsa-miR-335-5p
- hsa-miR-128-3p
- hsa-miR-31-5p
- hsa-miR-1-3p
- hsa-miR-26b-5p
- hsa-miR-138-5p
